SYBU (Homo sapiens): relations recorded in curated interaction databases

SYBU interacts with ABAT (BioGRID) [PMID 33961781]; ARPC3 (IntAct/BioGRID) [PMID 32296183]; ASB14 (BioGRID) [PMID 33961781]; ATXN1 (IntAct/BioGRID/HPRD) [PMID 16713569, 32296183, 32814053]; BICD1 (IntAct/BioGRID) [PMID 28514442, 33961781]; BLOC1S2 (IntAct/BioGRID) [PMID 28514442, 33961781]; CEP162 (IntAct/BioGRID) [PMID 28514442, 33961781]; CLASP1 (IntAct/BioGRID) [PMID 28514442, 32296183, 33961781]; DISC1 (IntAct/BioGRID) [PMID 17043677, 31413325]; DNAH12 (BioGRID) [PMID 33961781]; DST (IntAct) [PMID 26496610]; DTNBP1 (IntAct/BioGRID) [PMID 17043677, 26186194, 28514442, 33961781]; EXD2 (BioGRID) [PMID 32877691]; EXOC1 (IntAct/BioGRID) [PMID 17043677, 31413325]; FAM91A1 (BioGRID) [PMID 33961781]; FBXW11 (BioGRID) [PMID 25515538]; FHIP2A (IntAct) [PMID 34882091]; KIF5B (HPRD) [PMID 16157705, 17611281]; MAPRE1 (IntAct/BioGRID) [PMID 26496610, 29162697, 34079125, 35271311]; MAPRE3 (BioGRID) [PMID 34079125]; MEN1 (BioGRID) [PMID 35850772]; MIS18A (IntAct/BioGRID) [PMID 28514442, 33961781]; MTARC2 (IntAct/BioGRID) [PMID 28514442, 33961781]; OCIAD1 (BioGRID) [PMID 32877691]; POLR1D (BioGRID) [PMID 35271311].
SYBU interacts with RACGAP1 (IntAct/BioGRID) [PMID 26496610]; RPL29 (IntAct/BioGRID/HPRD) [PMID 16169070]; SNAPIN (IntAct/BioGRID) [PMID 28514442]; SNPH (IntAct/BioGRID) [PMID 28514442, 33961781]; STX1A (HPRD) [PMID 17611281]; TPH2 (IntAct/BioGRID) [PMID 28514442, 33961781]; TRAF7 (IntAct/BioGRID) [PMID 28514442, 33961781]; TRIM25 (BioGRID) [PMID 29117863].